JUN (Jun proto-oncogene, AP-1 transcription factor subunit) (part 2 of 11)
Homo sapiens, GTRD 20.06

Method: at least one ChIP-seq meta-cluster of the factor in the promoter, -1000 to +100 bp from the transcription start site

Bound genes, continued:
PPP1R13B, SNORA63, LINC01890, NOPCHAP1, GLUD1P3, N4BP2L2, ENSG00000256950, SRP68, TRIOBP, ENSG00000251682, ENSG00000269968, ENSG00000256514, COX10, ENSG00000228238, CEP78, EIF2S2, FSTL3, SEC24B, C1orf122, RAB8B, FAM225A, XPNPEP2, BLTP2, LINC00336, ENSG00000253385,
SGSH, WDR54, HTRA2, AC079834.2, ENSG00000280010, CPQ, AC254633.1, ENSG00000229299, ENSG00000259080, ENSG00000232668, TRIM6, AC010538.1, ENSG00000277830, RNU7-179P, RBM45, AC005901.1, RNU7-79P, STAU1, LINC01671, TECPR1, AC022784.3, RASL11B, ARSB, ENSG00000237008, LINC02071,
ENSG00000279117, ENSG00000267162, MARK4, ENSG00000224888, SNORA74D, NUP155, SLC25A20, RNA5SP291, ARVCF, ENSG00000269546, ZNF627, RAB5IF, KIAA2012, AP001429.1, SYPL2, MED29, NPRL2, EIF5B, AC002480.2, SSTR5-AS1, ENSG00000280002, IFIT3, GTF2A1-AS1, ARHGAP19-SLIT1, RNU6-501P,
FAM135A, LINC00574, CCPG1, MIR4787, MPV17L, LOC100996660, FAM168A, KBTBD7, CLDN23, ANKRD23, ENSG00000231060, RN7SKP130, ZNF189, AC022148.1, ENSG00000279840, LINC01133, ARHGAP23, AC010997.2, BARD1, NHSL2, MCM8-AS1, ARHGEF26, TNIP3, AC092117.1, ABCF1,
TOGARAM1, RNU6-519P, DDX60L, KAT5, SNORD87, HINT2, KRT6C, ENSG00000164616, AC092810.3, TTLL11-IT1, MRPL10, PEX6, CDK5R1, ENSG00000275121, ENSG00000270084, KLHL5, MIR200CHG, NDUFV1-DT, LINC01029, SLC24A3, ENSG00000267533, KIF1A, ENSG00000257718, AL162274.1, IWS1,
PLVAP, AGBL5-AS1, INSIG1-DT, LOC124900236, SLC25A46, RNU6ATAC4P, ENSG00000279584, NCAPD3, PAG1, ZNF148, CXCR3, ENSG00000249262, LINC01696, CNR2, AC020658.5, AZU1, ADAT3, LSM4, PPWD1, RPL30, SMN2, Z93930.2, LYPD1, LOC124903667, ENSG00000267624,
ENSG00000266913, AGAP1, SNORD53, EVC, BCAT1, C22orf46P, CENPF, MAP1LC3B2, METTL22, TCF7, C8orf88, COA8, RNFT1-DT, NPTX2, AL139124.1, MS4A3, CCDC177, LINC00520, AP001099.1, AL356364.1, ENSG00000230287, LOC124903750, BRAF, ENSG00000273299, CHID1,
ZNF790, ATAD3B, RNU6-1039P, ENSG00000199927, TRBD1, IGFBP1, IFI16, AC008687.2, FRYL, PELP1-DT, ENSG00000213026, MANEAL, GDF9, LCN10, SLC44A2, PTGS2, AC008588.1, EP400P1, ATP2A1, H3C4, ENSG00000239112, NIPSNAP3B, ZNF778, AP002336.1, CCDC61,
DOLPP1, ITPKC, AL390718.1, ENSG00000260803, RPL17P52, ATP6V1B1, FABP4, STK4-DT, NRIP1, ENSG00000250343, ENSG00000270024, ENSG00000279650, LINC01448, ENSG00000273155, DCAKD, ENSG00000226819, VIRMA-DT, GSTM3, COG7, XPC, ENSG00000280155, ENSG00000272660, RBM10, ENSG00000245156, IL2RA,
CLASRP, HSD11B1, DDB1, YARS1, ALOX5AP, AL133551.1, RNY1P2, ENSG00000283155, IKZF4, FZD5, ENSG00000259273, BFAR, STIM1-AS1, ZFP64, PLPP7, LIN54, ENSG00000229048, PCDHA12, RMND5A, ENSG00000276805, DUSP23, FGL1, ENSG00000229970, HTR7, RAB10,
ENSG00000255198, LZTR1, RTRAF, CLASP1, ZNF675, FBXO22, BAG2, RNA5SP293, NPL, C20orf96, SDR16C5, PNO1, ZNF496, BPGM, RPL31, TTC7A, SPATA2, ENSG00000176510, SLC46A3, LOC105375826, LINC02569, RN7SL531P, KIF5A, ANAPC10, TTLL7,
CFTR, NXN, ENSG00000271511, ENSG00000279119, SPANXB1, ENSG00000230990, RPS18, ENSG00000178836, RNU6-560P, NBPF25P, TSPAN7, ENTPD8, ENSG00000224043, PKN2, AL360182.2, SNORA8, AC005537.1, HENMT1, ZNF660, FOSL2, SRCAP-AS1, PPM1M, KTN1-AS1, RNF2, ENSG00000271714,
MPP3, MIR326, ENSG00000248278, FRK, PCGF2, CHST15, TLR3, ZNF107, ZNF703, LSM12, CLXN, AL096828.2, H4C1, FZD10-AS1, TMEM161B, ZNF549, AEBP2, COX5BP8, CHCHD5, C2orf78, PIAS1, TUBA1C, AL691482.3, LYPLA1, RAP1GAP2-AS1,
PXT1, AL583722.1, RNU6-1003P, DNAJC9-AS1, DLG3, MRAS, AC020915.1, DAPP1, RASSF3-AS1, POLR2C, SMKR1, PDK4, LOC105376805, ANXA2R, ENSG00000197099, AC137834.2, TCF19, BACE2, RAB5A, SPMIP3, CIDEC, ENSG00000272356, ENSG00000247570, RN7SL678P, EEF1A1P23,
HS1BP3-IT1, SCO1, ENSG00000255267, ELK3, ENSG00000253771, AC133528.1, GLG1, SFR1, AL022157.1, RAPGEF5, B4GALNT3, RANBP10, AC011891.2, ZNF652-AS1, ENSG00000238150, MYL12A, FBXO5, MFSD1, AOC3, ENSG00000259799, GCC2-AS1, C1QBP, SLC39A8, ENSG00000278013, PKIG,
CARS2, PRSS27, RFX2, SLC30A9, MILIP, LSM8, LOC124900886, CMTM8, FBLN2, ENSG00000255568, ENSG00000279273, SLC12A7, FAM107A, AC092807.1, CCDC144A, INTS14, LOC124904669, GSTK1, RNU6-377P, ENSG00000245330, ENSG00000275784, ENSG00000271857, ENSG00000259839, DRC9, MIR548V,
ENSG00000214559, MIR582, DNAJC16, ENSG00000214369, RNF4, KRT6A, ENSG00000281159, GTF2B, RPS5P5, RABEPK, GP1BA, ENSG00000230641, MESP1, ADPGK, MFSD6L, ENSG00000248942, ENSG00000253528, B3GAT2, ENSG00000272822, ST8SIA1, STRA6, ENSG00000176933, IRAG1-AS1, SCN10A, EIF3E,
SLC38A7, HSPG2, ENSG00000237017, GPHN, SH3BP1, TRAJ59, IRF2BP1, ENSG00000269755, MIR6768, AC125603.1, LINC03107, ENSG00000280828, SEPTIN2, TSACC, MLF1, CHST11, GAS2L3, HBQ1, TRIM56, SYT15B, TPRKB, ENSG00000269476, ENSG00000249540, PCOTH, ENSG00000278901,
SBK3, KLRG2, MRPS28, TP53RK, SUPT16H, SPTY2D1, LOC124909425, ROR1, A1BG-AS1, ICE1, IVNS1ABP, RSRP1, AL356481.2, UCP2, LOC100130602, MANBA, AC008641.1, PLPPR1, PTCSC2, RPL29, AP001476.1, OR1L1, RGS11, AL161785.2, RAN,
AC126773.3, SAMM50, AMZ2P1, C5orf63, FAM174A-DT, STIMATE, DSG1-AS1, LPP-AS2, FAM86C2P, ZNF214, ENSG00000267325, GMNN, RCBTB2, AC073046.1, IPO13, FGF10, TARBP1, EPHB2, HYI-AS1, ENSG00000183674, MEIS1, PI4K2B, LOC124900558, ENSG00000228076, TRBJ1-3,
SEC1P, AKR1B15, TIPE3, R3HDM2P2, ZP3, ENSG00000271538, DNAAF9, DOC2A, IMPDH1, TENT5A, OR5B3, SNORD19, ENSG00000259641, AC021192.1, AL138966.2, RNA5SP490, AC073842.2, SLC16A2, RNU6-490P, LCN9, ENSG00000144785, NPPA-AS1, AC139530.1, DUSP14, TRBV11-3,
ARHGAP27P1-BPTFP1-KPNA2P3, ENSG00000275157, SLC12A1, METTL4, LOC100130357, RND3, RSPRY1, ZFP91, ZNF488, WTAPP1, DORIP1, ENSG00000258754, POPDC1, MORC2, WDR74, PHOX2B, H2BC3, ENSG00000267241, ENSG00000258655, RWDD1, LOC105373888, KCNC4-DT, TTC16, UPF3B, NGF-AS1,
RNY1P9, ENSG00000252139, ADORA2A-AS1, RNU6-269P, KIF27, UPK1A, PLEKHM1P1, PDE6B, CTTNBP2NL, LOC100130268, PHF3, PDE11A, TEX55, PDE2A-AS1, AC013356.4, AL021707.1, ERAS, METTL25B, ENSG00000267321, CHKA, AP2S1, ENSG00000249819, CLDN12, FGF12-AS3, RGS9BP,
MAL2, PRRT1, RNU7-140P, CLEC2B, C8orf74, BCL2L12, MIR554, LRFN5, DOK4, SUCLG2-DT, RBAKDN, BHLHE41, ZBTB9, AC020913.1, TCAIM, MIR5587, ENSG00000133961, KNDC1, ENSG00000268061, RNU6-1028P, PKIA, CALU, RNVU1-6, LAG3, RPL11,
TSPAN3, GUCY2D, SAP18, MROH9, NME7, MIR3124, RABL2B, EN1, LINC00706, IGF2BP1, CLEC16A, CASKIN1, NIBAN2, AC012615.4, TBKBP1, FAM81B, C1orf198, COL5A1, ENSG00000258793, UBXN2B, ENSG00000254328, RNU7-50P, EPO, LHX4, GOLGA7B,
AC087190.1, ENSG00000232238, COG4, CD163L1, AC090952.2, MIR3681HG, WSCD1, ENSG00000244879, MRPL18, RN7SL45P, STAT1, ENSG00000254618, AC010336.1, ASCC3, LIMCH1, FAM13B, ENSG00000248578, EIF2B4, ZMAT4, ABHD1, NLN, ENSG00000257839, HLA-C, ENSG00000233851, DTX4,
KPTN, LIN28B-AS1, ENSG00000281613, ACER3, AC133919.1, TMEM35B, MRPS10, ARSD, TTC22, CD36, CHD4, RAB40A, GUSBP2, RANBP6, WDR70, CD101, AC104461.1, ZNF653, TBC1D31, C8orf76, ANKRD46, FGFR3P6, HHAT, TRMO, AC100861.2,
NEGR1, FXYD1, CARF, S100A7P1, PAPOLA, NCAM1, ENSG00000257341, LOC101927727, MCRIP2, RNU6-1336P, CEP164, TMEM185A, MIR301A, LIG1, MTURN, HK3, CDH23, LOC124900211, FMC1-LUC7L2, CABP1-DT, ABCA13, LINC02864, ANKS6, TOP2B, POLI,
RPS4XP12, AC051649.1, TSPYL4, CCL5, ENSG00000278275, MIR320A, PBK, MELTF, LAMA3, AL161421.1, MTERF4, RPL7P19, ENSG00000232117, ATG10, AGL, LINC00365, RDX, DNAAF6, AC022400.2, ENSG00000253552, EXOSC5, PLOD1, TMEM42, OLFML2B, AOX1,
PSORS1C2, ENSG00000259591, AWAT2, RPL21P87, PITRM1, RORA, LOC124902769, ENSG00000249378, AL451007.2, OTOA, TSKU, AP003559.1, PSG6, ASPHD2, ENSG00000261832, PPM1J, AL352984.1, AC008687.3, LENG9, LINC03121, EPG5, RPL18P1, ENSG00000269243, RNA5S17, SLC25A48,
ACSL6-AS1, KIAA0232, IFI30, ANKRD63, AC022392.1, ENSG00000248668, FCHSD2, ZNF584, TMEM205, AC100791.1, CCDC183-AS1, ENSG00000226355, ZDHHC15, LINC02739, TICRR, UBE2Q2P2, ENSG00000237947, MIR3925, ENSG00000256742, AP001094.1, RBM15B, TXNL1, GRB14, SLC38A2-AS1, MYO1F,
AC020611.2, ZNF223, ARL4C, HAL, NLGN4Y-AS1, SPMIP9, PPM1H, TSPYL1, RNU6-378P, SAMTOR, LINC02851, DEFB124, AC090692.1, CRPPA-AS1, LOC124901196, PSG2, AKIRIN1, NGDN, SCGB1D1, SIGMAR1, SENP3, WDFY1, ENSG00000258881, C9orf50, LOC400036,
ENPP7P7, MISFA, WFIKKN2, ENSG00000270475, ORC6, MIR99B, AP001267.2, ACOX2, UBE2Q1, RNF19B, PINK1, PPP4R1, GGN, PCNX2, GGCT, CMPK2, ENSG00000236790, GPR63, AL137009.1, MXRA8, STAT5A, PTDSS1, ENO2, ENSG00000237074, PRELID3B,
ENSG00000261717, KRT18P43, ENSG00000239602, ADGRG3, PYGO2, AC073539.1, JDP2, ULK4, ENSG00000179362, H6PD, RPL22P18, ENSG00000279876, TRIR, ALG1L5P, ABHD16B, UBE2FP3, RHOBTB2, NSUN6, SLC8A3, PAX5, LOHAN2, AC127537.1, TEX41, AC009088.2, TMEM47,
USP16, AC126118.1, ENSG00000259279, TCEAL4, ENSG00000257648, ENSG00000233275, H2AC20, COQ4, C1QTNF12, ENSG00000250910, IL1RAPL2, AC087392.3, DOK2, ENSG00000261427, ATP5MG, CABP4, TBC1D19, SUPT7L, NDUFV1, S1PR3, ATXN2, PRPF31, KLKB1, DSG2, AL731577.1,
CCDC9B, AL021707.7, RNA5SP63, UBXN6, VAMP2, VKORC1L1, TRIP13, ENSG00000222448, EI24, CLN8-AS1, ENSG00000271086, LDHAL6B, AURKA, ENSG00000233170, ENSG00000273046, FKBP8, CTC1, HAUS2, FUNDC2, ATP1A1, IL16, AP001469.3, AC010487.3, RNA5SP333, THOC1,
NUCB2, SIK2, KIFBP, NEFM, FAM27C, ENSG00000259827, AC092920.1, ENSG00000233937, BBOX1, ENSG00000277511, PIK3CD, MAP2K6, ENSG00000272927, LOC105378933, MRPS5, ENSG00000279925, DYNC1LI2-DT, CYP2U1-AS1, LINC00937, APTX, DCAF13P1, ENSG00000256407, MIR4457, TECTB, ENSG00000269580,
AC025262.1, ENSG00000238164, BRD3, ADAMTS4, AC100788.1, ENSG00000283390, LRRC46, DUOX1, LINC03016, YAE1, RNY1P8, RESF1, SLC2A11, CDH20, AC008897.3, ITPRIPL1, ANKRD44, AC007998.4, ENSG00000267656, KLHL12, SPX, ENSG00000228450, ZNF530, AC108134.3, AL359091.4,
ENSG00000272853, LINC00648, ENSG00000280134, KRT42P, AC025034.1, GARIN5B, SECISBP2L, NTN4, H1-8, ENSG00000268186, TRBV21OR9-2, PDLIM2, BBS1, ENSG00000216657, CCNJ, FBXO25, STN1, ENSG00000202093, TMSB10, SP140L, ST6GALNAC2, SULT6B1, GRK3, NBEAP2, AC005324.5,
LINC02577, ENSG00000224897, NFAT5, MIR499A, ZBTB39, MDK, ENSG00000279163, PIGBOS1, MT-TW, ITPR1, ENAM, RFX5, ZNF582-DT, SAPCD2, ENSG00000233038, LINC01767, GGT7, MGA, FIBP, NRARP, CUTALP, MST1, AASS, HLA-F, PDZD4,
ARHGAP35, FIZ1, AC019131.1, ANKRD20A3P, AC068134.2, SNORD1A, HTR6, ENSG00000214533, ENSG00000254054, IL13, ZNF792, HMG20B, ENSG00000279482, ATP9B, RPL8P4, ENSG00000235101, CCDC157, LINC02901, AC135178.6, PSMC3IP, LYRM4, BABAM2, ACTL6A, ENSG00000248693, ENSG00000278388,
MINAR1, FAM194C, MSANTD2, LOC105375342, AL359317.1, THAP9, ENSG00000265460, SLC66A2P2, SFXN3, AL583810.2, PDHA1P1, NDUFAF2, LINC01738, DARS1-AS1, ENSG00000279299, C15orf61, ENSG00000256721, CASP9, LAPTM4A, AGGF1, DIO2-AS1, SAP30-DT, MED31, AL049541.1, AC011337.1,
DRD2, AL357140.2, FAM41C, IGLVV-66, LOC101928516, CISTR, GPR142, SRFBP1, FAAP20, CDRT4, hsa-mir-423, ENSG00000227036, ENSG00000248222, PEX16, NQO1, BEST3, RPL37P5, ENSG00000259238, INF2, LINC02542, MASP1, CLOCK, CNRIP1, CIB2, FAM227A,
SENP8, ENSG00000268279, AL359397.2, VDAC2, PRDM5, ILRUN, HPRT1, PLA2G6, LINC02596, STK16, PUSL1, RNU6-839P, GDF11, LINC02643, LOC100421347, RAET1K, AL160271.2, ENSG00000279656, AC012184.1, RPL36AP46, AREG, RAB3IP-DT, DNALI1, ZNF577, RN7SL586P,
EPHA5-AS1, ANKLE2, MIDEAS-AS1, LINC01816, AC100872.2, ENSG00000274949, TRAJ32, ENSG00000188850, PM20D2, ATM, DIRAS1, HSPA7, HTT-AS, LINC02623, CRTC1, RARB, SNORD54, ANGPT4, NRCAM, SNX8, ZNF175, ZNF114, PFKFB4, ENSG00000232445, HMGN1P9,
LOC112268411, CCDC13, ENSG00000227925, NUDT15, S100PBP, TRBVB, RAB3D, ENSG00000214289, VMA21, SUPT4H1, PLCL2, CEP83, MIR93, HSPA5-DT, AC008507.2, SPIN3, DHX58, AL356488.2, HABP4, LINC01679, YTHDF2, STAT3, FAM110A, ENSG00000236053, TRIM75,
PSMG4, RPTOR, FBP2, FCHO1, TREX2, SLIRP, RN7SL535P, IRF6, LINC02273, MIR6815, CATSPERZ, ACVR2B-AS1, GJB5, KCNK2, RNU11-6P, LOC392266, SNAP29, ENSG00000201628, CECR3, NOP9, AC134349.1, LOC107984195, ENSG00000108516, AL353052.2, LOC105372143,
GSTM2, DLL1, LETM1, AC048344.4, LRRC10B, RNU6-276P, TUSC3, PDIA4, RPL7A, LOC101927793, PAF1, SLC18B1, ENSG00000267750, LINC00877, METTL25, ZNF132, PUM3, AL590666.3, XRN1, DNAJC28, AC087289.2, MRO, GEMIN4, ENSG00000249840, AC023669.1,
LDAF1, ENSG00000237831, SYDE2, LINC02872, NEBL, LARGE1, CDH13, LOC100287290, PEA15-AS1, APOE, H1-4, AL445309.1, ENSG00000248288, APAF1, ENSG00000235679, AC145124.1, USF2, CLN6, ENSG00000239944, CLCNKB, YRDC, TIGD3, TOMM6, ZNF763, MIR133A1HG,
ENSG00000235032, SP100, PSMD10, RNU6-1008P, ZNF544, IFFO1, TUBA3FP, MSMO1, B3GALNT1, ENSG00000257818, ENSG00000231409, SEPTIN7P13, ENSG00000275675, OAT, TXNDC16, ELOVL2, AHCY, ADPGK-AS1, RGS10, CPT1B, RNU6-580P, TMBIM6, MSH2, ENSG00000266891, SEC31A,
LINC00687, LOC124904411, ENSG00000256282, PCDHGA11, CPNE3, DNLZ, NECTIN4, ENSG00000278957, ENSG00000262880, ADAMTS6, TMEM183AP1, CENPS-CORT, UBFD1, PPRC1, ENSG00000242198, MBNL1, SHMT1, LRRC78P, WDR35, SPACA5, ABCA6, AC021483.2, RNA5SP425, VPS4B, AC106895.1,
ZNF510, ENSG00000198948, NUDT14, TATDN3, FAAH, FKTN-AS1, BIRC7, INPP5B, ZNF726, ENSG00000235617, SPOP, ENSG00000233684, ENSG00000230155, GALNS, ENSG00000279036, ENSG00000213513, GAPDH, ENSG00000276670, ELP2, JUP, CDH7, WNK3, LYRM7, ATP1A1-AS1, ANTXR2,
AC078962.3, ZNF263, AL139420.2, ITGA4, TMEM64, OTX1, LINC00467, PPP1R11P2, GSDMB, LINC01117, PSMA5, ENSG00000283382, MRPL52, CORO2B, HERC4, ANKFY1, SMC5, UBE3B, INSYN2A, CAVIN2, FAM86B1, CTAGE1, ENSG00000277653, ONECUT3, OCLN,
YBX1P9, CNEP1R1, CELF6, ENSG00000269307, LINC02426, ENSG00000229052, LOC124905258, AL512625.2, SUCNR1, GULP1, ENSG00000226664, SNHG21, CORIN-AS1, TOR4A, EPHB6, IL7R, GNL1, YIPF7, ENSG00000280420, HSPB8-AS1, DLG1-AS1, NUDT12, ASB8, HIST2H2BB, MARVELD1,
ZSCAN10, CEP68, ITPR1-DT, DDR2, ENSG00000233333, MIR4257, OXCT2P1, ZNF507, FBXO46, GCGR, PRSS51, AC007656.2, STRIP1, CKMT2, TRGJP, FZD9, ZNF625, AC017104.3, ENSG00000225455, AL512506.1, AC007991.3, EIF4E3, RB1, DYNLT2B, HELZ,
LINC02897, ENSG00000279172, LINC03023, FASTKD4, SCARNA2, SUMF2, MIR657, FAM86HP, CHST1, ENSG00000248122, HPS5, AC008403.3, ENSG00000257407, ADRB1, LOC124902629, PDXDC2P, C1QTNF7, RNU4-25P, NXPE1, NDUFAF8, CROCCP3, PLXNA4, PDZD2, AC009806.1, RPL10AP11,
RHOT1P1, C8orf34, AC011500.3, KANSL2, MS4A15, ZKSCAN2-DT, LOC375196, MBD1, ENSG00000233264, SCFD1, IFNL4, RPL7AP60, RNVU1-15, AFG2B, ZNF324B, ZNF124, MEAK7, EPN2, SERPINI1, ENSG00000236056, CELF4, WASF1, CCDC80, WHAMMP4, RNA5SP157,
EPHA7, ENSG00000259342, DESI2, ENSG00000279106, BMERB1, STRIP2, KCNAB1, MLEC, AL117332.1, LPGAT1, ENSG00000271278, RTL9, ENSG00000262660, CCR5AS, ENSG00000223910, ENSG00000227946, RNU1-138P, RAPGEF4-AS1, LYSET, SAP30L, C2CD2L, TINCR, AC083862.2, UPK3B, ENSG00000223612,
AL136131.2, ZNF891, SLC17A2, POLA2, ENSG00000256248, RAP2B, ENSG00000260664, SEC14L1, PIK3R3, PRSS16, CMTR2, AL031432.3, ZC3H12D, GLUD2, PLTP, AC063948.1, AP000894.4, MIR4510, CFAP68, LAMA1, ENSG00000249679, CGAS, NDUFB4, MIR4726, MAT2B,
CA7, ENSG00000274664, RN7SL269P, MGME1, NADK, ENSG00000239569, PHF13, ENSG00000278893, MAP1S, SYNE1, RNU6-103P, AC025370.1, THBD, YAP1, RNU4-29P, ALDH5A1, MLXIPL, ACTL6B, SPIDR, UQCRHL, PRCD, KDSR-DT, MAEA, CREM, E4F1,
SLC25A38, ZEB1, DNAH1, MAGI1-IT1, RPL13AP22, ENSG00000215790, GIGYF2, ZNF250, HBEGF, SNX4, ENSG00000145391, RN7SL297P, LRRN2, ZEB2-AS1, PDE6D, TRAV2, AC009118.2, SLC35G1, PLP1, FBXW7, SNORA24B, AC020659.2, ENSG00000277795, ENSG00000227014, PHF5A,
DNAH2, ENSG00000218048, ERMARD, AC022146.2, QPCTL, PLCH1, ENSG00000251249, SERHL2, ANKH, CCDC171, PCDHGA2, CYP3A7-CYP3A51P, IL11, COMTD1, MIR4303, FOXI2, THSD7A, MCF2L2, LINC01426, NUDT16, IQANK1, ARHGEF11, TXNL4B, LOC101928748, RNU6-696P,
LPP, ENSG00000128438, UPK2, PPP1R26, MIR1206, AC026803.1, GPA33, AC132803.1, AKAP5, RAB35-AS1, ENSG00000240960, APOBEC3B, MIR4531, ENSG00000234692, MPZL1, TBL2, ARMCX5, SIRT2, DDX50, ARHGEF2-AS1, JAML, HOXB7, SNORA6, APPL2, SLC5A2,
ENSG00000277968, ENSG00000176222, AC004854.2, MSH4, SERP2, RPL23AP66, TSPO, ENSG00000270385, CCDC93, AC133552.5, ENSG00000215237, ENSG00000255727, TRGV5P, LINC02709, AC093911.1, RWDD3-DT, MMP17, AL160408.2, ZP1, TRAV8-4, FSD2, LINC01441, PWWP2B, LOC100271832, CD101-AS1,
ARK2C, UQCRB, ENSG00000256028, MAGEE1, CBLL1-AS1, TRIM5, Z94721.1, KDM3B, HOXA7, CCAR2, ENSG00000258017, SH2D3C, ENSG00000260778, UBE2E2, CHN2, MAP2K3, ZHX2, KIAA1614-AS1, GTPBP8, AGBL4, OBSCN-AS1, AC090409.1, OTUD4, MUC5B, EPHB1,
DONSON, AC025171.4, AC092139.1, MOB3A, DPYSL3, ENSG00000274740, SLC13A3, AC106791.2, SRGAP2, RBFOX3, CNGB1, RPS15AP23, CHST6, ARHGAP25, SAP30BP-AS1, MIR3945HG, ADH5, MCF2L2P1, HOOK2, ENSG00000254255, MT-TA, LOC124905716, AL121772.3, ENSG00000219565, BTK,
NUP205, RASAL2-AS1, GFI1, HMBOX1, ENSG00000230258, ENSG00000243280, NCF4-AS1, COL25A1, BTBD2, LINC00853, RNF139-DT, PTPRU, AL354813.1, ZBTB48, FOXP4, DCAF15, CYP2C61P, ENSG00000231744, PRKAG2-AS2, LINC03013, GPR6, AC017104.1, SDHAF1, ITSN2, RBBP4,
UBTD1, SLC16A6, ANKRD27, CFAP52, ENSG00000271855, ENSG00000280340, LOC107986375, AC073321.1, ENSG00000180867, MLXIP, PROS1, NFXL1, KATNA1, SLC39A11, WDFY4, ZNF626, ZMYM5, AC005288.1, RNF39, GDI1, ENSG00000225931, FITM2, AP3D1, LINC02954, GNB2,
AL080276.2, TIAL1, CAPN2, PKD1P6, ENSG00000224988, MIR4770, MMP28, DDHD2, TMEM123, ENSG00000274114, NAV2, STX12, NOP16, GRHL2-DT, PARD6G-AS1, BIRC6, SLF2, EZH2, MIR5696, DSN1, LINC02991, SDHC, ENSG00000105889, SLC30A6, ENSG00000240180,
ENSG00000229220, MYF5, HMGCLL1, TUSC1, LOC124900229, MIR3611, RNU6-464P, RHBDD3, MAP3K13, PRKCH-AS1, ZNF658, AP1S3, TIMM17A, KCNF1, NALF2, ENSG00000260837, ENSG00000256221, INHBA, ENSG00000266978, COPS8-DT, RNA5SP388, CNIH4, FAM234B, VESTAR, LOC101929372,
ENSG00000267019, AC027607.1, CUZD1, PLA1A, PFDN5, RNU6-1024P, CPED1, ENSG00000251670, AC013549.3, BCL3, KHDC4, PRKCQ-AS1, AC107074.1, AC010969.1, CCL20, ACTL8, ENSG00000258876, ZSWIM1, LOC101927410, CCDC196, ENSG00000255992, C2-AS1, YDJC, ENSG00000267905, HDDC2,
ARL6IP4, COX11, ENSG00000254418, NUP210, TRAJ45, TXN, UBE2T, ZNF862, PLS1, LINC01844, ADRA1B, AC087623.2, AC084346.1, ST13, SLC5A6, SUCO, SERINC3, LRRC47, DDB2, H2AC15, LINC01797, RHCG, RGS5, AL133419.1, ARMCX4,
MOB4, AL441943.1, LOC124904332, CELF5, ENSG00000260537, ENSG00000279581, PGS1, TARBP2, ENSG00000236442, ENSG00000217159, TRMT13, CASTOR3P, MIR6813, CFAP53, ENSG00000222438, LRRC37B, TUSC2, USP7-AS1, AC106874.1, PACRGL, AL645465.1, SPIN4, PNPT1, AC130651.1, STAG3L3,
ALKBH6, CATSPERE, ENSG00000224647, EIF4G2, DDX18, ZKSCAN5, ENSG00000233255, MIR3199-1, ENSG00000228933, OR1X5P, ENSG00000222397, HIVEP2, CD53, MGAT4B, ENSG00000229093, HSPB2, HSD17B14, ENSG00000232599, AC119677.1, MTRFR, TAF5L, DPAGT1, TNRC6C-AS1, ALAD, IGLV1-40,
MIR762HG, MTND5P11, CNTN2, DUX4L34, SGPL1, DCLK2, FAM219A, GPR137, ENSG00000272195, DDIAS, ZNF205, GORASP1, EPCAM, KRTAP9-8, DCBLD2, ENSG00000233565, MIR4668, HLF, YOD1, ENSG00000249216, PON3, AL136298.1, CIAO3, ZNF48, SCUBE1-AS1,
EDA, ENSG00000259433, AL121672.1, PDE6G, MSX2, RPL26L1-AS1, ZNF449, SYNGAP1, TMEM217, FNDC8, IGHV1-67, SH2B1, PCYT1B, SYT12, ZPR1, AC003982.1, RELL2, MARK2P11, RAB3A, ENSG00000279091, ZNF878, ENSG00000202249, CDK5RAP3, MRPL39, ASCC2,
TGM1, ENSG00000232486, SCARB2, DPPA3P9, DDIT4, MMRN1, AGBL2, C14orf119, TRAIP, AC145207.1, EVA1A, UBR4, SPNS3, ENSG00000235911, GSG1, AC010273.3, CCDC86P1, FAXC, GPALPP1, TP73-AS2, AC008662.1, PITRM1-AS1, PPP1R3G, ENSG00000253173, ELP3,
LINC00460, LINC01606, H2BC13, HOXB-AS1, ENSG00000200832, LYSMD2, DMD, PRKCD, AL451137.2, GAS2, RBM11P1, MRPS30-DT, ENSG00000280129, GPR18, RNF166, ACTA2, MTMR10, MIR6810, PPIH, OR4A16, CLEC4OP, CEBPA-DT, SIGIRR, DHRS4-AS1, ZNF138,
NR2F6, ECI2-DT, MROH2A, RNF170, LRRC34, CTSO, ENSG00000233270, AL365356.4, ABLIM2, RPL12P12, MTPAP, ZNF852, SIPA1L1, PPA2, POLD3, NRBP2, SLC27A5, LOC102724768, RGPD8, AC073957.1, TMEM72, KISS1R, KCNC1, NUDT6, NUP37,
DHX38, ENSG00000241101, AC105105.2, ENSG00000267500, GLOD5, CCT7P2, B3GALT1-AS1, AC025576.2, NUCB1, ATP6V0E1P1, CLDN9, LOC105369147, KIAA0408, ENSG00000225914, RSKR, MDH1, SLC25A24, SGTA, ENSG00000241043, AC051619.7, ATP6V0D1-DT, AL049840.5, CST1, MIR511, POLH,
ENSG00000234265, LBH, LINC02256, RNA5SP60, TSTD3, ENSG00000250634, SLC24A3-AS1, RNU6ATAC18P, MYRFL, GALNT11, PEX2, ENSG00000272967, LINC02292, AC100778.2, AC080078.1, M1AP, AC007881.3, SCUBE3, DUSP15, ENSG00000258469, LEKR1, ANKAR, ZNF316, ENSG00000256640, R3HDM2,
HSPB2-C11orf52, ENSG00000237550, FUBP3, AC010735.2, LOC124900430, TFAP2D, SLC7A1, EDEM2, CCND3, ENSG00000257169, PHF21A, AC004917.1, CYP2AB1P, RNU6-813P, ENSG00000257137, DIAPH2, BOLA2P2, HROB, GCNT2, BLM, COA4, RNU6-1062P, CFAP100-DT, SMARCD2, RNA5SP532,
ENSG00000231534, TMEM268, RIOK2, SYCP1, ZNF347, LINC02710, LSM1, ENSG00000230084, ERCC3, ENSG00000236352, ERF, ROBO2, KIAA1586, THAP11, RRM2, LOC100422263, PNP, LIPT1, CCDC120, RPS12, BBS9, FAABTP, TCF3, ALG5, WDR4,
TDP2, SNORA21, RNU6-844P, STXBP1, HERC1, TMEM52, ASS1P1, PGK1, SLC61A1, MIR34B, FBXO36, RSF1, ENSG00000270332, HEATR6, NXF5, AC005912.2, AC012150.2, FAHD2A, ENSG00000249345, ZNRF3-AS1, RFWD3, IPO5, ZNF747-DT, SLC29A2, LOC124900305,
PAEP, AC027682.2, TLCD2, AC008073.1, AL121845.4, PRPF4, AC009509.4, RNA5SP499, TMEM51, NEO1, GABBR2, KCNH2, ENSG00000255823, AL050403.2, RER1, ARHGEF1, Z83839.2, NEK4P2, CERT1, ATG4A, GP9, CHMP3, LOC124902727, SMPD4, ENSG00000259242,
HECW1, LINC00452, ENSG00000151327, CADM3, PTPRD, SORBS2, ENSG00000277718, RN7SL499P, CKAP4, AKT3, IKBIP, ENSG00000187534, CHODL, ODAD3, CACUL1, RBPMS-AS1, VPS54, APOA1, LOC100506474, ENSG00000230140, LOC100533643, AVIL, ENSG00000279161, ENSG00000243349, ALDH3A1,
AC024619.2, LOC112268032, PRH1-PRR4, NMNAT3, ENSG00000283064, ENSG00000273257, POLR3B, AC016999.1, AC009511.2, GJD3, AC093424.1, DUSP28, LINC01363, OSMR, ENSG00000258186, ENSG00000276140, IGHV1-3, RNA5SP155, GRK5, AC023137.1, ENSG00000236750, CRMP1, ENSG00000247317, PRDM9, CMAHP,
LOC124900217, MIR4482, AL354811.1, CBY1, ENSG00000229273, ARL16, RSPH6A, KRABD3, AC009961.1, TBCCD1, ENSG00000235009, MCM9, GSTZ1, CEP295, PENK-AS1, WSCD2, LINC02525, CEP295NL, SIKE1, USHBP1, AC068987.1, PTK2, AC022113.1, COLQ, CLN8,
RALB, FGF21, LOC124900256, PTPN14, PRSS3P1, MRGPRX3, ENSG00000278986, IRX4, LINC02363, PKD1L2, CYFIP2, ENSG00000233352, PRDX6, MAST2, TMX4, MIR548U, BAZ2A, LINC01291, MIR1207, ANXA2, MTHFSD, KDM6A, DISP3, RPS29P6, PITPNM2-AS1,
AC117386.1, LINC01963, SLC25A13, AC009812.1, ENSG00000225727, RN7SKP64, WRAP53, ARL14EP, USP46, RAD51, ENSG00000270504, APOL3, ENSG00000173366, TRHDE, CRIP3, ZBTB14, ATP5MC1, ZNF219, CSMD3, ENSG00000270980, RNPC3, LOC101927557, EPC1-AS1, IRGQ, ENSG00000280607,
ZNF516, FLOT1, LINC02325, SNX2P2, UAP1L1, PAX6, RANBP3-DT, NUAK2, AARD, KCNE5, PPFIA1, ENSG00000224407, C1QL2, ARHGAP1, AGBL5, LNCOG, ENSG00000267990, SDF2L1, LINC03007, PAM, PRKCH-AS2, LINC02352, LOC124902280, ATP6V0A1, KLF1,
DIS3L, HLX, ZNF451, KCTD19, SNORD88A, LANCL2, CDK10, TFEB, FLVCR1, ENSG00000236894, UCN, DTL, EBF4, KRT8P12, DTX2, MRPS2, LINC00685, B4GALT5, DDX5, MCTS1, MIR328, AC107909.2, DEF6, ENSG00000251015, LIX1L,
KLRD1, ENSG00000279065, ENSG00000261431, AC015795.1, SELENBP1, AC090983.1, BPHL, ENSG00000224334, GPIHBP1, AL157371.1, ELAVL2, RGS13, CDH15, RNU6-1238P, FKBP14, LMTK1, RNU6-784P, FAM220A, ZIK1, LINC00880, ZNF516-AS1, FOSB, AKR1B10P2, AC087289.1, ENSG00000231770,
ANKRD13C-DT, ALS2, VASH1, AVEN, AP000893.2, AC079760.1, SLIT2, SIN3B, ERLIN2, SPPL3, C8orf82, ARMCX1, VAT1, MTND4P13, ASCC1, NPY2R, SLC22A17, AC005759.1, SLC28A2-AS1, HCFC1, AL592494.2, ENSG00000264324, EIF4EBP3, AC004522.3, ENSG00000282889,
LOC124900339, AC100871.2, MIR150, ENSG00000248966, ATP6V1G3, ENSG00000218586, AC078883.2, ENSG00000280157, KLHL4, TTC12-DT, ENSG00000271784, BMPR1A, IAPP, ENSG00000239539, TMEM120B, KIZ, TBC1D14, ENSG00000205682, PCDHB15, RNA5SP85, DAAM2, IL1R2, CEBPD, HLA-H, ENSG00000248807,
VAX1, CCDC85A, ENSG00000264148, SCIRT, ENSG00000271414, RIN3, FAM187A, HEYL, ENSG00000063587, ACSS3, MFAP3, HESX1, PLEKHA6, CHRNA3, LINC02259, SERINC2, PPP1CB, ENSG00000250564, ARHGEF17, NKIRAS1, ENSG00000242770, KIAA1671, SPTSSB, GFAP, LCE1E,
TRA2A, ENSG00000227953, USP35, GMPSP1, CA9, ENSG00000258689, ELFN2, SOX8, AC091564.3, MROH1, TULP4, AL513477.2, KRTAP20-4, SYNDIG1, PLA2G4C-AS1, HERC2P2, ENSG00000249669, IBTK, CASP4LP, ENSG00000179277, RN7SL368P, CUX2, CHST3, MRS2, H3-3B,
TMPRSS11F, DPM2, AJUBA, ITGB6, ABI3BP, FBXW5, AC025366.1, ENSG00000240875, EID2, LRRC14, ENSG00000273360, ENSG00000280285, ZBED8L, AC009097.4, LINC00940, ENSG00000253258, ADM, KRT18P5, ENSG00000234494, IMMT, RNF8, GOLGA7, NHEJ1, ENSG00000234521, FASTKD1,
ARNT, LOC124900361, CENPI, AP000757.2, AC013564.1, PTP4A2, NOX5, NORAD, F13A1, ENSG00000243352, ENSG00000271741, DDX11-AS1, AP000842.1, RNU6-849P, IGFLR1, APOBEC3F, AC008738.2, PYGM, MED10, AC016737.2, ENSG00000238018, PDE4DIP, TRAJ20, ENSG00000266981, ACTR3-AS1,
ENSG00000234771, TMEM182, NUP58, SNAP47, ZNF32, AP000785.1, ENSG00000270316, SIX3-AS1, AL118522.1, NPFF, NOTCH1, C22orf23, LOC105371574, ENSG00000232115, WDR47, LINC00641, DNM2, RSPO2, THEMIS2, PGBD4, ENSG00000226668, ZNF140, NOC3L, ENSG00000234688, ENSG00000248925,
AC244453.1, AP005264.1, UTP15, LOC124904154, RNU6-912P, ZNF687, DOC2B, MSL1, ENSG00000233720, ZNF609, HSF2, MRPS34, VWA3B, PIGM, FUZ, SFN, AC111194.1, AC011363.1, OSTM1-AS1, PITX2, BLOC1S6, OLFML3, WARS2, AL133481.1, AP004609.3,
ADAM32, TSGA10IP, LAMB2, ENSG00000260658, MIR23B, DNAJC2, TIGAR, STOX2, LINC00852, ENSG00000280212, SMUG1, ZNF24, DNAAF10, ZDHHC8, AC016738.1, MIR3678, AC004147.5, GNGT2, HAUS8, CEP57, SCG3, PTGES2, LINC01586, NAT2, NKAIN1,
TRIQK, DUSP2, SGSM3, RPL17P41, CAMKV, AL355472.3, AC092171.4, HINT3, NSMAF, ENSG00000229862, SLC26A11, AL139807.1, LDLRAD3, NECTIN1-AS1, GON7, RN7SL299P, ENSG00000280778, LOC105370997, TCTN1, ENSG00000258591, ENSG00000266302, LINC02900, ENSG00000260914, BANK1, ENSG00000220506,
DRC10, MARCHF3, KERA, MIR199A2, AC011462.2, ENSG00000255760, MAK16, ENSG00000260403, CALB2, GREM2, DNAJC4, AL110504.1, CCDC184, PPHLN1, MIR222, CBLN1, LINC00964, LOC105375743, TIMM9, CFAP210, ENSG00000260851, ADIPOR1, NT5DC4, CCDC110, ALG6,
AC110285.5, GGPS1, CSF1, RAB39B, ENSG00000249055, AC112907.3, FRG1HP, ENSG00000231920, HSF2BP, RNU6-238P, ENSG00000248231, HSD17B6, AGO1, ENSG00000269837, RNFT1, ING2-DT, BDKRB1, EBPL, LBX2, GPM6B, LOC124904795, ENSG00000270269, ADO, GLUL, PILRA
